Gene list: GTEx Spleen 20-29 vs 50-59
Species: Homo sapiens
Database: Harmonizome dataset GTEx Tissue-Specific Aging Signatures
Description: aging signature described by "GTEx [Tissue] [Background Age] vs [Sample Age]" (Genotype Tissue Expression)
Set type: tissue sample
Association: gene-tissue sample associations by differential expression of gene across tissue samples
Measurement: gene expression by RNA-seq

Increased expression (3):
PURPL, MIR34AHG, EDA2R
